H2KZM4
Caenorhabditis elegans, GTRD 18.06

Method: at least one ChIP-seq meta-cluster of the factor in the promoter, -1000 to +100 bp from the transcription start site

Bound genes (20):
- bet-2 (Bromo domain-containing protein)
- F08G12.3 (RasGEF domain protein)
- F13C5.2 (Bromo domain-containing protein)
- F16A11.13 (ncRNA)
- F44A6.7 (ncRNA)
- F44A6.8 (ncRNA)
- F59G1.11 (ncRNA)
- F59G1.4 (LisH domain-containing protein;VQ domain-containing protein)
- lin-4 (ncRNA)
- mir-53 (ncRNA)
- myrf-1 (Myelin regulatory factor homolog 1, N-terminal)
- myrf-2 (Myelin regulatory factor homolog 2, N-terminal)
- puf-9 (PUM-HD domain-containing protein)
- rsd-3 (ENTH domain-containing protein)
- snrp-40.1 (U5 small nuclear ribonucleoprotein 40 kDa protein)
- T19C3.11 (ncRNA)
- W06B11.7 (ncRNA)
- W06B11.9 (ncRNA)
- Y48G8AL.19 (ncRNA)
- zfp-1 (Zinc finger protein zfp-1)
